Spinal vestibular nucleus
Mus musculus, Enrichr library Allen Brain Atlas

Set type: genes expressed above or below the brain average in a brain structure
Resource: http://www.brain-map.org/

Up-regulated or higher (301):
2510039O18Rik, Aanat, Abca13, Acad9, Acot4, Adam32, Adam7, Adam9, Adamts14, Adamts3, Adamts5, Adgrf5, Agap1, Agtr2, Akr1e1, Alg14, Alms1, Arhgap29, Art5, Atf1, Atg2a, B9d1, Bcas1, Bmp10, Brca1,
Brs3, Btnl9, C16ORF54, C19ORF81, C1ORF158, C2ORF43, C3ORF20, C3ORF62, C4ORF51, C9ORF173, C9ORF64, Cables2, Caprin2, Caps2, Cc2d1b, Ccdc121, Ccdc34, Ccdc38, Ccdc42, Ccdc61, Ccl17, Cd151, Cdcp1, Cdkl1, Chpf,
Chst3, Cldn14, Cldn2, Clec4n, Ccr4, Crygn, Cyp7a1, Dach2, Dcaf15, Ddx52, Dmxl1, Dnlz, Dnmt3b, Drc2, Drd5, Dusp28, Eci2, Eda2r, Elmod2, Eral1, Esrrg, Fam185a, Fanci, Fancm, Fbxo5,
Fdx1, Fdxr, Fes, Fgd1, Fgf16, Fgfr4, Fgfrl1, Fmo3, Foxr1, Fut9, Galnt12, Galr2, Gart, Gata1, Gatc, Gem, Gga3, Ggcx, Ggps1, Gimap1-gimap5, Gja3, Gmnn, Gmpr, Gne, Gpr107,
Gpr157, Gpr180, Gpr183, Gsdmd, Gstm3, Gtpbp10, H2az2, Hat1, Hccs, Hdhd3, Helq, Hhatl, Hibch, Hmx1, Hnf1a, Hormad1, Hpdl, Igsf10, Il1a, Il7, Ino80d, Itgax, Itpr2, Kbtbd3, Kcnd1,
Kcnj1, Kcnj13, KIAA0430, Krt73, Nrl, Lefty2, Lipe, Lipt2, LOC100505478, Lpcat2, Lrba, Lrr1, Lrrc26, Lrrc3c, Lrrc52, Lsm12, Lsm3, Lyz1, Lyzl6, Mafk, Mbnl1, Mcf2, Mecom, Mgmt, Mif4gd,
Mmp2, Mrm3, Mrpl10, Mrpl22, Mrpl46, Mrpl52, Mrpl54, Mrps11, Mrps9, Ms4a5, Msh2, Mto1, Naa50, Naalad2, Naf1, Nek9, Neurog3, Nfyc, Nif3l1, Ninj1, Nipal1, Nlrc3, Nod1, Npb, Nr2c2ap,
Nrg3, Nup205, Ocel1, Odf1, Ooep, Or10w1, Or13g1, OR3A3, Or51e1, Osm, Otx2, Ovch2, P2ry2, Pals1, Parp2, Pax7, Pcdh9, Pcyox1l, Pdcd2l, Pde12, Pemt, Pgm5, Pikfyve, Pilra, Pjvk,
Pkp1, Plekhg4, Plekhn1, Plpp5, Pms1, Poldip3, Pom121l2, Prss37, Prss58, Ptcd2, Ptger1, Pth, Pyroxd2, Qtgal, Qtrt2, R3hdml, Rad1, Rbms1, Rdh14, Rgp1, Rhbdd1, Ric3, Riiad1, Rinl, Rlim,
Rpain, Rpap1, Rragb, Rxfp2, S100a13, S1pr3, SAA2-SAA4, Sall4, Scarf2, Scgb3a1, Scrib, Sec31a, Senp5, Sfr1, Sftpc, Shroom4, SIGLEC8, Six6, Slc22a15, Slc27a2, Slc28a3, Slc2a9, SLCO1B3, Smad6, Sox11,
Sp7, Spag4, Spata21, Spr, Ssbp1, Steap1, Stk31, Taf5, Tas1r1, TAS2R1, Tbc1d2b, Me1, Tcirg1, Tet3, Tff3, Tgm5, Tigd4, Tlk2, Tmem245, Tmem80, Tnfaip3, Tnni1, TP53BP2, Tpmt, Trex2,
Trim40, Trim72, Trmu, Trpv6, Ttk, Ttc29, Tyms, Tyw2, Ube2r2, Ubqln2, Ubr1, Umodl1, Unc5cl, Uros, Usp8, Vgll1, Vwa2, Wdr81, Wtap, Zbtb1, Zdhhc1, Zfp354b, Zfp367, ZNF444, ZNF449,
ZNF519

Down-regulated or lower (300):
Aadac, Actl7b, Adam21, Aknad1, Akr1b10, Alas1, Alg3, Alg9, Amacr, Amn, Anapc16, Anapc4, Anpep, Anxa13, Arf3, Armc5, Arr3, Atg13, Atp11b, Bcl2l2, Bhlha15, Bspry, C5ORF30, Casp7, Catsperg2,
Cav3, Cbx7, Ccn4, Ccnb1, Ccng1, Cd300e, Cd86, Cdc42ep2, Cdc6, Cdca3, Cdh8, Cdk20, Cenpm, Chpt1, Ciao3, Cinp, Cldn18, Cldn6, Cldn8, Clybl, Cnot10, Cnot6l, Col18a1, COMMD3-BMI1, Comt,
Cpne5, Cpne7, Crabp2, Crebzf, Cst11, Ctsh, Cwf19l1, Cxcl13, CXORF56, Dab1, Dapk1, Dctn6, Dcxr, Dgkg, Dhfr, Dkkl1, Dmbt1, Dpagt1, Dync1li1, Ebp, Eddm3b, Eef1b2, Eef1g, Efcab6, Eif3m,
Eif4ebp1, Eif4enif1, Enox1, Enpp3, Epha2, Etaa1, Exoc6, Fah, Fasl, Fbp2, Fbxw4, Fcsk, Fermt1, Fgd6, Flrt3, Fmo1, Fmo2, Fos, Foxg1, Garnl3, Gch1, Gdf2, Gfpt2, Gin1, Gk,
Gnpat, Gpbp1, Gps1, Grhl1, Grin3b, Gtf3a, Gtf3c5, Herc1, Hook1, Hpcal4, Hyal1, Ift38, Igfbp1, Igsf9, Il13ra1, Il17b, Irf7, Kcnb1, Kcng3, Kdm4b, Kmt5c, Krt81, Lctl, Ldlrad3, Lipc,
Lipg, Lix1, Llgl2, Lrrc3b, Lrrc40, Lsm11, Lyplal1, Mab21l3, Macroh2a1, Maob, Marchf3, Marcksl1, Marveld1, Mas1, Matn4, Mbl2, Mcm3, Med7, Mei1, Mis12, Mlf2, Mmp17, Mgat1, Mogat2, Mrpl14,
Mtif2, Mycbpap, Myod1, Naa35, Nck2, Nedd4l, Nedd8, Nell2, Nemp1, Nnmt, Nop16, Nox4, Nupr1, Nxph2, Nxph3, Oaf, OR2T8, Or4k2, Osgep, P2ry10, P3h3, Pard3, Parp8, Pcdh1, Pcdha2,
Pdx1, Pdzd4, Peli1, Pgm2, Pkib, Plac1, Plod2, Plscr1, Pnliprp2, Poglut2, Polr3f, Pou2f1, Ppef2, Ppp1r27, Pprc1, Prdm9, Prkg2, Proc, Prr12, Prr9, Prrc1, Psmb8, Psme1, Pum1, Qpct,
Rad51ap1, Ramp1, Rassf1, Rcc1, Rcn3, Reep3, Rfc4, Rflnb, Rfx3, Rin1, Rnf144b, Rnf180, Rnf2, Rnpc3, Rorb, Rpap2, Rpl11, Rps15, Rps21, Rps3, Rtn4rl1, Sar1a, Sardh, Sec63, Sergef,
SERPINA1, Serpinb13, Sh3bp2, Sh3gl3, Shmt1, Slc15a2, Slc25a35, Slc25a38, Slc26a5, Slc33a2, Slc36a2, Slc4a1ap, Slc66a1, Sltm, Smpd4, Smtnl2, Snrnp70, Spata2, Spats2, Ssr3, Ssx2ip, Stag3, Taf12, Tapbpl, Tbc1d13,
Tecpr1, Tef, Tent5b, Tfap2d, Tgm4, Thap1, Tlcd4, Tmc2, Tmem119, Tmem144, Tmem164, Tmem183a, Tmem185b, Tmem53, Tmem95, Trib3, Trp53rkb, Trpc7, Tspan10, Tspyl1, Ttll3, Txndc12, Ube2g2, Ube2h, Ucma,
Uhrf1, Ulbp1, Unc5d, Usp42, Vipr2, Vma22, Vps28, Wdr5, Xpo1, Xylt2, Yipf4, Yipf5, Zbtb8b, Zc3h10, Zfp207, Zfp354a, Zfp608, Zfpl1, Zkscan17, ZNF644, ZNF7, ZNF778, Zscan20, Zswim1, Zxdc
